microRNA set: GO0006520 cellular amino acid metabolic process
Species: Homo sapiens
Database: miEAA, miRWalk GO mature

microRNAs (48):
- hsa-miR-101-3p
- hsa-miR-423-5p
- hsa-miR-21-5p
- hsa-miR-877-3p
- hsa-miR-626
- hsa-miR-24-3p
- hsa-miR-16-5p
- hsa-miR-214-3p
- hsa-miR-221-3p
- hsa-miR-126-3p
- hsa-miR-423-3p
- hsa-miR-671-5p
- hsa-miR-193b-3p
- hsa-miR-375-3p
- hsa-miR-215-5p
- hsa-miR-192-5p
- hsa-miR-346
- hsa-miR-125a-5p
- hsa-miR-103a-3p
- hsa-miR-340-5p
- hsa-let-7b-5p
- hsa-miR-9-5p
- hsa-miR-186-5p
- hsa-miR-320a-3p
- hsa-miR-342-3p
- hsa-miR-30c-2-3p
- hsa-miR-10a-5p
- hsa-miR-615-3p
- hsa-miR-93-5p
- hsa-miR-26b-5p
- hsa-miR-30b-5p
- hsa-miR-125b-5p
- hsa-miR-34a-5p
- hsa-miR-98-5p
- hsa-miR-196b-5p
- hsa-miR-361-5p
- hsa-miR-320c
- hsa-miR-335-5p
- hsa-miR-7-5p
- hsa-miR-181a-5p
- hsa-miR-92b-3p
- hsa-miR-92a-3p
- hsa-miR-124-3p
- hsa-miR-331-3p
- hsa-miR-93-3p
- hsa-miR-23a-3p
- hsa-miR-30a-3p
- hsa-miR-296-3p
